GO term: negative regulation of transcription of nucleolar large rRNA by RNA polymerase I
Species: Mus musculus
Database: Gene Ontology annotations
Description: Any process that stops, prevents or reduces the frequency, rate or extent of transcription of nuclear large rRNA transcript mediated by RNA polymerase I.
Identifier: GO:1901837
Synonyms: down regulation of transcription of nuclear large rRNA transcript from RNA polymerase I promoter; down regulation of transcription of nuclear rRNA large Pol I transcript; down-regulation of transcription of nuclear large rRNA transcript from RNA polymerase I promoter; down-regulation of transcription of nuclear rRNA large Pol I transcript; downregulation of transcription of nuclear large rRNA transcript from RNA polymerase I promoter; downregulation of transcription of nuclear rRNA large Pol I transcript
Parent terms: is a negative regulation of transcription by RNA polymerase I; is a regulation of transcription of nucleolar large rRNA by RNA polymerase I
Regulates: negatively regulates nucleolar large rRNA transcription by RNA polymerase I
Aspect: biological process
Evidence codes: IBA biological aspect of ancestor; IDA direct assay; IEA electronic annotation; IMP mutant phenotype; ISO sequence orthology; ISS sequence or structural similarity

Genes annotated directly (5):
- Nop53 (NOP53 ribosome biogenesis factor): involved in, ISS; IEA; ISO
- Dedd (death effector domain-containing): acts upstream of or within, IDA PMID:9774341
- Macroh2a2 (macroH2A.2 histone): involved in, IBA; IEA; ISO
- Crebbp (CREB binding protein): involved in, ISO
- Macroh2a1 (macroH2A.1 histone): involved in, IMP PMID:24071584; IBA; IEA; ISO
